Disease: Chronic infantile diarrhea due to guanylate cyclase 2C overactivity
Species: Homo sapiens
Database: Orphanet rare diseases and associated genes
Description: A rare, genetic, intestinal disease characterized by early-onset, chronic diarrhea and intestinal inflammation due to overactivity of guanylate cyclase 2C. Additional manifestations include meteorism, dehydration, metabolic acidosis and electrolyte disturbances. Intestinal dysmotility, small-bowel obstruction and esophagitis (with or without esophageal hernia), as well as irritable bowel syndrome (without severe abdominal pain) and Crohn's disease, are frequently associated.
Identifier: ORPHA:314373
Parent terms: is a Rare disease involving intestinal motility; is a Rare congenital/chronic/intractable diarrhea with inflammatory bowel disease

Associated genes (1):
- GUCY2C (guanylate cyclase 2C): disease-causing germline mutation(s), PMID:22436048
